GO term: hydroxypyruvate reductase (NADH) activity
Species: Canis lupus familiaris
Database: Gene Ontology annotations
Description: Catalysis of the reaction: (R)-glycerate + NAD+ = 3-hydroxypyruvate + NADH + H+.
Identifier: GO:0008465
Synonyms: glycerate dehydrogenase (NAD+) activity
Parent terms: is a hydroxypyruvate reductase [NAD(P)H] activity
Aspect: molecular function
Evidence codes: IBA biological aspect of ancestor; IEA electronic annotation

Genes annotated directly (1):
- GRHPR (glyoxylate and hydroxypyruvate reductase): enables, IBA; IEA
